Relations of Homo sapiens KIF21B in curated interaction databases, through Pathway Commons

KIF21B interacts with BAG1 (BioGRID) [PMID 34428256]; BAG6 (IntAct/BioGRID) [PMID 26496610]; BTD (IntAct/BioGRID) [PMID 26496610]; CAPG (BioGRID) [PMID 26496610]; CDC5L (IntAct) [PMID 31413325]; COL4A5 (IntAct/BioGRID) [PMID 26496610]; CPSF1 (IntAct/BioGRID) [PMID 26496610]; CPSF3 (IntAct/BioGRID) [PMID 26496610]; CSTF2 (IntAct/BioGRID) [PMID 26496610]; DMRTB1 (BioGRID) [PMID 34133714]; FUBP3 (IntAct/BioGRID) [PMID 26496610]; GAN (BioGRID) [PMID 26460568]; HAUS2 (IntAct/BioGRID) [PMID 26496610]; HSPA5 (BioGRID) [PMID 36042349]; KIF21A (IntAct/BioGRID) [PMID 26496610]; MAPT (IntAct) [PMID 35063084]; MED4 (IntAct/BioGRID) [PMID 26496610]; NTAQ1 (IntAct/BioGRID) [PMID 32296183]; NUDC (IntAct) [PMID 25036637]; NUDT21 (IntAct/BioGRID) [PMID 26496610]; NUPR1 (BioGRID) [PMID 32780723]; P3H1 (IntAct/BioGRID) [PMID 26496610]; PFDN6 (BioGRID) [PMID 35271311]; PMF1 (IntAct/BioGRID) [PMID 28514442, 33961781]; POLE3 (IntAct/BioGRID) [PMID 26496610].
KIF21B interacts with PRPF6 (IntAct/BioGRID) [PMID 26496610]; QKI (BioGRID) [PMID 34133714]; SYNCRIP (IntAct/BioGRID) [PMID 26496610]; TAF12 (IntAct/BioGRID) [PMID 26496610]; TAF5 (IntAct/BioGRID) [PMID 26496610]; TBX3 (IntAct/BioGRID) [PMID 26496610]; TICAM1 (IntAct/BioGRID) [PMID 26496610]; TK1 (IntAct/BioGRID) [PMID 21900206]; TMEM248 (IntAct/BioGRID) [PMID 26496610]; TRAF3IP1 (IntAct) [PMID 31413325]; TRIM3 (BioGRID) [PMID 24086586]; TUBB4B (BioGRID) [PMID 35271311]; UBC (BioGRID) [PMID 16196087]; UBL4A (IntAct/BioGRID) [PMID 26496610]; USF1 (IntAct/BioGRID) [PMID 26496610]; VIRMA (BioGRID) [PMID 29507755]; WDR75 (IntAct/BioGRID) [PMID 26496610]; YWHAB (IntAct/BioGRID) [PMID 28514442, 33961781]; YWHAG (IntAct/BioGRID) [PMID 28514442, 33961781]; YWHAH (IntAct/BioGRID) [PMID 28514442, 33961781]; YWHAQ (IntAct/BioGRID) [PMID 28514442, 33961781]; ZNF281 (IntAct/BioGRID) [PMID 26496610].